microRNA set: COMMD2
Species: Homo sapiens
Database: miEAA, miRTarBase mature

microRNAs (44):
- hsa-miR-1-3p
- hsa-miR-1200
- hsa-miR-1303
- hsa-miR-140-3p
- hsa-miR-143-3p
- hsa-miR-1976
- hsa-miR-202-5p
- hsa-miR-2355-3p
- hsa-miR-29a-3p
- hsa-miR-29b-3p
- hsa-miR-29c-3p
- hsa-miR-3199
- hsa-miR-337-3p
- hsa-miR-365a-5p
- hsa-miR-365b-5p
- hsa-miR-3671
- hsa-miR-3912-5p
- hsa-miR-4279
- hsa-miR-4324
- hsa-miR-4522
- hsa-miR-4646-3p
- hsa-miR-4714-5p
- hsa-miR-4722-3p
- hsa-miR-4733-3p
- hsa-miR-4762-5p
- hsa-miR-4770
- hsa-miR-5009-3p
- hsa-miR-500a-5p
- hsa-miR-501-5p
- hsa-miR-544b
- hsa-miR-5682
- hsa-miR-585-5p
- hsa-miR-607
- hsa-miR-6074
- hsa-miR-6088
- hsa-miR-615-3p
- hsa-miR-660-3p
- hsa-miR-6727-3p
- hsa-miR-6747-3p
- hsa-miR-6791-3p
- hsa-miR-6829-3p
- hsa-miR-6869-5p
- hsa-miR-6871-3p
- hsa-miR-8052
